regulation of low-density lipoprotein particle receptor catabolic process
Mus musculus, Gene Ontology annotations

Any process that modulates the frequency, rate or extent of the chemical reactions and pathways resulting in the breakdown of low-density lipoprotein particle receptors.

Identifier: GO:0032803
Synonyms: regulation of LDLr catabolic process; regulation of LDLr catabolism; regulation of low-density lipoprotein receptor breakdown; regulation of low-density lipoprotein receptor catabolic process; regulation of low-density lipoprotein receptor catabolism; regulation of low-density lipoprotein receptor degradation
Parent terms: is a regulation of protein catabolic process; is a regulation of receptor catabolic process
Regulates: regulates low-density lipoprotein particle receptor catabolic process
Child terms with annotated genes: negative regulation of low-density lipoprotein particle receptor catabolic process (3); positive regulation of low-density lipoprotein particle receptor catabolic process (3)
Aspect: biological process
Evidence codes: IMP mutant phenotype

Genes annotated directly (2):
- Mylip (myosin regulatory light chain interacting protein): involved in, IMP PMID:19520913
- Pcsk9 (proprotein convertase subtilisin/kexin type 9): acts upstream of or within, IMP PMID:15741654; IMP PMID:15805190

Further genes annotated to more specific terms (5):
Apoe Anxa2 Pcsk5 Abca2 Furin
